Organism: Schizosaccharomyces pombe
Source: PomBase single-locus phenotype annotations

Genes whose perturbation gives this phenotype (2):
- nup211 (nucleoporin nup211): nup211delta (deletion, microscopy) PMID:19557351
- pol1 (DNA-directed DNA polymerase alpha catalytic subunit POL1): pol1::ura4+ (disruption, Null, microscopy) PMID:8367300

Phenotype: inviable after spore germination, without cell division, small cell
A phenotype in which a spore germinates to produce an inviable cell that does not divide, and that is smaller than normal.
Identifier: FYPO:0004113
Synonyms: inviable after spore germination, undivided small cell; inviable following spore germination, without cell division, small cell; inviable germinated spore, without cell division, small cell; lethal after spore germination, without cell division, small cell
Parent terms: is a inviable small vegetative cell; is a inviable after spore germination, without cell division; is a inviable vegetative cell with abnormal cell morphology
